# Kidney-L2-Descending Vasa Recta Endothelial

Organism: Homo sapiens
Source: Enrichr library Azimuth 2023
Set type: marker genes of a cell type
Resource: https://azimuth.hubmapconsortium.org/

Genes (9):
ADAMTS6 ADGRL4 CDH13 EFNB2 PLPP1 PTPRB RUNX1T1 SYN3 TIMP3
